Organism: Saccharomyces cerevisiae
Source: YeastEnrichr library GO Biological Process 2018
Set type: genes annotated to a Gene Ontology biological process

Genes (21):
BMH2 CDC45 CDC6 IPI1 IPI3 MCM2 MCM3 MCM4 MCM5 MCM6 MCM7 NOC3 ORC1 ORC2 ORC3 ORC4 ORC5 ORC6 PPS1 RIX1 TAH11

Set: nuclear DNA replication (GO:0033260)
